microRNA set: 2-acylglycerophosphocholine O-acyltransferase activity (GO:0047190)
Species: Mus musculus
Database: miEAA, GO Annotations indirect mature

microRNAs (5):
mmu-let-7b-5p, mmu-miR-181a-5p, mmu-miR-30e-5p, mmu-miR-324-3p, mmu-miR-425-5p
